Organism: Homo sapiens
Source: Harmonizome
Statements describing functions of genes distilled from biomedical publications

CXCR4, DPP4 (cxcr4cd26)
NPPA, NPPC (ntprocnp)
ABCC2, F7 (djs)
SLC38A1, SLC38A2 (slc38a2; solute carrier family 38, member 2.  (NCBI Entrez Gene Database, 54407))
MMP1, MMP10 (uvainduction)
APP, MAPT (ibmlike)
SLAMF7, NSD2 (slamf7; SLAM family member 7.  (NCBI Entrez Gene Database, 57823))
JAG1, MAPK1, MET, NOTCH1, NOTCH2, NOTCH3 (phosphomapk)
CST9, LCN1 (cystatinlike)
CEACAM6, PER1 (mir29abc)
BCL2, MIR184, MYC, PDCD4 (mir184mediated)
RAD52, RAD54B (strandexchange)
BDNF, DRD3 (met666val)
SIAH1, SNCA, SNCAIP (synphilin1a)
NR1D1, NR1D2 (reverbs)
HIF1A, KDM3A, KDM4B, KDM4C (jmjd)
AR, BCAS2, ESR1, TP53 (bcas2; breast carcinoma amplified sequence 2.  (NCBI Entrez Gene Database, 10286))
TGFB2, VCAN (v0v1)
CDH16, CRYAB (kspcadherin)
ATOX1, GLRX, MPO (catalyse)
HTR1B, OPRM1 (oprmu1)
CARD9, CLEC7A, IL10, IL12B, TLR1 (candidemia)
UBB, UBD, UBE2K (e225k)
SPP1, TNFRSF11B (carotidinduced)
NQO1, PON1 (l55m)
CRP, IL1B, TNF (c31t)
AMH, DDT, FGFR1, SLC6A4 (covariation)
GCG, INS (mosapride)
PRKN, PARK7, PINK1 (park6)
MSLN, SDC1 (nercmesothelin)

Collection: GeneRIF Biological Term Annotations
